Organism: Homo sapiens
Source: Enrichr library Rummagene transcription factors
Set type: gene sets mined from supplementary tables of open-access papers
Resource: https://rummagene.com/

Genes (34):
BMERB1, FNDC5, POLR2J2, SRPX, CYP7B1, OLFM1, BEX4, TNS2, TENM3, PCDHB13, LRRC17, LAMA1, ERFE, TOX2, SERTAD4, POLR2J3, A4GALT, GLIS2, POLR2J, GLI1, SLC25A27, PTPRB, GUCY1A2, CYP11A1, GMNC,
CPED1, PCBP3, SCD, BACE2, KCTD12, SEMA3E, PCDHB8, SERPINE2, SETBP1

Gene list: PMC10291819-13287 2023 3380 MOESM11 ESM.pdf-21-TBX18 TBX18
Study: PMC10291819
